Organism: Mus musculus (genes given as human orthologs)
Source: Harmonizome dataset MPO Gene-Phenotype Associations
Set type: phenotype
Association: gene-phenotype associations from phenotyping studies of knockout mice
Measurement: association by various assays depending on phenotype

Genes (122):
- ABCC10 (ATP binding cassette subfamily C member 10)
- ABCC4 (ATP binding cassette subfamily C member 4 (PEL blood group))
- ABL1 (ABL proto-oncogene 1, non-receptor tyrosine kinase)
- AHR (aryl hydrocarbon receptor)
- AKAP13 (A-kinase anchoring protein 13)
- ALOX15 (arachidonate 15-lipoxygenase)
- ASL (argininosuccinate lyase)
- B3GNT5 (UDP-GlcNAc:betaGal beta-1,3-N-acetylglucosaminyltransferase 5)
- BANK1 (B cell scaffold protein with ankyrin repeats 1)
- BCL3 (BCL3 transcription coactivator)
- BCL6 (BCL6 transcription repressor)
- BECN1 (beclin 1)
- BHLHE40 (basic helix-loop-helix family member e40)
- BTK (Bruton tyrosine kinase)
- C3 (complement C3)
- C4A (complement C4A (Chido/Rodgers blood group))
- C5AR1 (complement C5a receptor 1)
- CD19 (CD19 molecule)
- CD28 (CD28 molecule)
- CD37 (CD37 molecule)
- CD40 (CD40 molecule)
- CD40LG (CD40 ligand)
- CD84 (CD84 molecule)
- CD86 (CD86 molecule)
- CDH17 (cadherin 17)
- CEBPB (CCAAT enhancer binding protein beta)
- CR2 (complement C3d receptor 2)
- CTSD (cathepsin D)
- CXCL13 (C-X-C motif chemokine ligand 13)
- CXCR5 (C-X-C motif chemokine receptor 5)
- DCLRE1C (DNA cross-link repair 1C)
- DEF6 (DEF6 guanine nucleotide exchange factor)
- DIAPH1 (diaphanous related formin 1)
- DLK1 (delta like non-canonical Notch ligand 1)
- DOCK8 (dedicator of cytokinesis 8)
- EPS15 (epidermal growth factor receptor pathway substrate 15)
- ESR1 (estrogen receptor 1)
- FAS (Fas cell surface death receptor)
- FCAMR (Fc alpha and mu receptor)
- FEN1 (flap structure-specific endonuclease 1)
- FOXP3 (forkhead box P3)
- GABPB2 (GA binding protein transcription factor subunit beta 2)
- GALNT1 (polypeptide N-acetylgalactosaminyltransferase 1)
- GIMAP1-GIMAP5 (GIMAP1-GIMAP5 readthrough)
- GNB1L (G protein subunit beta 1 like)
- GPC3 (glypican 3)
- HLA-DQB1 (major histocompatibility complex, class II, DQ beta 1)
- ICOS (inducible T cell costimulator)
- ICOSLG (inducible T cell costimulator ligand)
- IFNB1 (interferon beta 1)
- IGHM (immunoglobulin heavy constant mu)
- IKZF1 (IKAROS family zinc finger 1)
- IKZF3 (IKAROS family zinc finger 3)
- IL21 (interleukin 21)
- IL2RG (interleukin 2 receptor subunit gamma)
- INCA1 (inhibitor of CDK, cyclin A1 interacting protein 1)
- IRF4 (interferon regulatory factor 4)
- ITFG2 (integrin alpha FG-GAP repeat containing 2)
- LAT (linker for activation of T cells)
- LAX1 (lymphocyte transmembrane adaptor 1)
- LTA (lymphotoxin alpha)
- LTB (lymphotoxin beta)
- LTBR (lymphotoxin beta receptor)
- LYN (LYN proto-oncogene, Src family tyrosine kinase)
- MAD2L1 (mitotic arrest deficient 2 like 1)
- MAP3K14 (mitogen-activated protein kinase kinase kinase 14)
- MAPKAPK2 (MAPK activated protein kinase 2)
- MARK2 (microtubule affinity regulating kinase 2)
- MEFV (MEFV innate immunity regulator, pyrin)
- MFGE8 (milk fat globule EGF and factor V/VIII domain containing)
- MIR155 (microRNA 155)
- MITF (melanocyte inducing transcription factor)
- MYBL1 (MYB proto-oncogene like 1)
- NCOA3 (nuclear receptor coactivator 3)
- NFATC2 (nuclear factor of activated T cells 2)
- NFKB2 (nuclear factor kappa B subunit 2)
- NFKBIA (NFKB inhibitor alpha)
- NKX2-3 (NK2 homeobox 3)
- NPM1 (nucleophosmin 1)
- PGAP3 (post-GPI attachment to proteins phospholipase 3)
- PI16 (peptidase inhibitor 16)
- PICALM (phosphatidylinositol binding clathrin assembly protein)
- PIK3CD (phosphatidylinositol-4,5-bisphosphate 3-kinase catalytic subunit delta)
- PKN1 (protein kinase N1)
- POLB (DNA polymerase beta)
- POU2AF1 (POU class 2 homeobox associating factor 1)
- PPT2 (palmitoyl-protein thioesterase 2)
- PRKCD (protein kinase C delta)
- PRKCZ (protein kinase C zeta)
- PTPN22 (protein tyrosine phosphatase non-receptor type 22)
- REL (REL proto-oncogene, NF-kB subunit)
- RGS1 (regulator of G protein signaling 1)
- RGS13 (regulator of G protein signaling 13)
- RRAS2 (RAS related 2)
- S1PR2 (sphingosine-1-phosphate receptor 2)
- SCARF1 (scavenger receptor class F member 1)
- SEMA4D (semaphorin 4D)
- SFN (stratifin)
- SH2D1A (SH2 domain containing 1A)
- SHARPIN (SHANK associated RH domain interactor)
- SLC4A4 (solute carrier family 4 member 4)
- SOCS1 (suppressor of cytokine signaling 1)
- SPIB (Spi-B transcription factor)
- STK4 (serine/threonine kinase 4)
- TCIRG1 (T cell immune regulator 1, ATPase H+ transporting V0 subunit a3)
- TERC (telomerase RNA component)
- TNF (tumor necrosis factor)
- TNFRSF11A (TNF receptor superfamily member 11a)
- TNFRSF13B (TNF receptor superfamily member 13B)
- TNFRSF1A (TNF receptor superfamily member 1A)
- TNFRSF21 (TNF receptor superfamily member 21)
- TNFSF11 (TNF superfamily member 11)
- TNFSF13 (TNF superfamily member 13)
- TNIP1 (TNFAIP3 interacting protein 1)
- TOM1L2 (target of myb1 like 2 membrane trafficking protein)
- TRADD (TNFRSF1A associated via death domain)
- TRAF2 (TNF receptor associated factor 2)
- TRAF3IP2 (TRAF3 interacting protein 2)
- TREX1 (three prime repair exonuclease 1)
- TRIP10 (thyroid hormone receptor interactor 10)
- TYROBP (transmembrane immune signaling adaptor TYROBP)
- VAV2 (vav guanine nucleotide exchange factor 2)

Set: abnormal spleen b cell follicle morphology
any structural anomaly of the area of the white pulp where the affinity maturation of B cells and the generation of memory B cells and plasma cells occur (Mammalian Phenotype Ontology, MP_0008470)
Link: http://www.informatics.jax.org/searches/Phat.cgi?id=MP:0008470
